Organism: Mus musculus
Source: miEAA, GO Annotations indirect mature

microRNAs (14):
mmu-miR-1927, mmu-miR-1933-3p, mmu-miR-194-5p, mmu-miR-297a-5p, mmu-miR-297b-5p, mmu-miR-297c-5p, mmu-miR-3470a, mmu-miR-667-3p, mmu-miR-668-3p, mmu-miR-677-5p, mmu-miR-741-3p, mmu-miR-7a-5p, mmu-miR-7b-5p, mmu-miR-804

microRNA set: tryptophan catabolic process (GO:0006569)
